# decreased U6 2'-O-snRNA methylation at residue A64

Organism: Schizosaccharomyces pombe
Source: PomBase single-locus phenotype annotations

A cellular process phenotype observed in the vegetative growth phase of the life cycle in which posttranscriptional addition of a methyl group to the 2'-oxygen atom of the adenine residue at position 64 in an U6 snRNA molecule is decreased.

Genes whose perturbation gives this phenotype (3):
- bmc1 (Bin3 family regulator): bmc1delta (deletion, gel electrophoresis) PMID:37403782
- pof8 (LARP7 family RNA-binding protein Pof8/Lar7): pof8delta (deletion, gel electrophoresis) PMID:37403782
- thc1 (protein Thc1): thc1delta (deletion, gel electrophoresis) PMID:37403782

Identifier: FYPO:0008110
Parent terms: is a decreased RNA modification; is a abnormal snRNA modification
